GAS2 (Homo sapiens): relations recorded in curated interaction databases

GAS2 interacts with ACTA1 (HPRD) [PMID 10564664]; APP (BioGRID) [PMID 21832049]; CAPN1 (BioGRID) [PMID 20679491]; CAPN2 (HPRD) [PMID 11387205]; HNRNPA3 (IntAct/BioGRID) [PMID 30021884]; INS (BioGRID) [PMID 32457219]; TBC1D21 (IntAct/BioGRID) [PMID 32296183]; ZRANB1 (BioGRID) [PMID 35944360].